Disease: Klippel-Feil syndrome 3
Species: Homo sapiens
Database: Rat Genome Database disease ontology annotations
Description: A Klippel-Feil syndrome that has material basis in heterozygous mutation in the GDF3 gene on chromosome 12p13.
Identifier: DOID:0080591
Synonyms: KFS3; Klippel-Feil syndrome 3, autosomal dominant
Parent terms: is a autosomal dominant disease; is a Klippel-Feil syndrome
Evidence codes: IAGP association of genotype and phenotype

Genes annotated directly (1):
- GDF3 (growth differentiation factor 3): IAGP from OMIM; IAGP from ClinVar PMID:25741868; IAGP from ClinVar PMID:28492532
